GO term: extracellularly glycine-gated ion channel activity
Species: Macaca mulatta
Database: Gene Ontology annotations
Description: Enables the transmembrane transfer of an ion by a channel that opens when glycine is bound by the channel complex or one of its constituent parts on the extracellular side of the plasma membrane.
Identifier: GO:0016933
Synonyms: extracellular-glycine-gated ion channel activity
Parent terms: is a excitatory extracellular ligand-gated monoatomic ion channel activity
Child terms with annotated genes: extracellularly glycine-gated chloride channel activity (5)
Aspect: molecular function
Evidence codes: IEA electronic annotation

Genes annotated directly (1):
- GLRB (glycine receptor beta): enables, IEA

Further genes annotated to more specific terms (4):
- GLRA4 (glycine receptor alpha 4)
- GLRA2 (glycine receptor alpha 2)
- GLRA1 (glycine receptor alpha 1)
- GLRA3 (glycine receptor alpha 3)
